negative regulation of glycogen biosynthetic process
Homo sapiens, Harmonizome dataset GO Biological Process Annotations 2025

Any process that stops, prevents, or reduces the frequency, rate or extent of the chemical reactions and pathways resulting in the formation of glycogen. (Gene Ontology, GO_0045719)

Link: http://amigo.geneontology.org/amigo/term/GO:0045719
Set type: biological process
Association: gene-biological process associations from curated gene annotations
Measurement: association by literature curation

Genes (7):
- ENPP1 (ectonucleotide pyrophosphatase/phosphodiesterase 1)
- GRB10 (growth factor receptor bound protein 10)
- GSK3A (glycogen synthase kinase 3 alpha)
- GSK3B (glycogen synthase kinase 3 beta)
- INPP5K (inositol polyphosphate-5-phosphatase K)
- SELENOS (selenoprotein S)
- STK39 (serine/threonine kinase 39)
